Set: PKD1L3 IDG ionchannel ARCHS4 coexpression
Species: Homo sapiens
Database: Enrichr library ARCHS4 IDG Coexp
Set type: genes whose expression correlates most with the named gene across public RNA-seq samples
Resource: http://amp.pharm.mssm.edu/archs4

Genes (299):
ABCB1, ABCC6P1, AC004381.8, AC005682.6, AC005779.2, AC008264.4, AC025263.3, AC027682.1, AC068279.3, AC093724.2, AC131097.4, AC226119.4, ACCSL, ACTL8, AF011889.5, ALG1L15P, ALX3, ARB2BP, ARGFX, ARL4D, ATG101, ATP1B3P1, AURKC, BCL2L10, BECN2,
BIK, BMS1P2, BMS1P3, BMS1P7, BNIP3P18, BOD1, BRDT, BTG4, C19orf67, C1DP2, C3orf85, CCDC150P1, CCNE1, CCNYL1, CD99P1, CDK7, CDRT15, CEACAM20, CFAP58, COL24A1, CPEB1, CSPG4P5, CTB-25J19.1, CTD-2547E10.6, CTD-2666L21.1,
DCP1A, DEFB109A, DMRTB1, DNMT1, DPPA3, DPPA3P2, DPPA5, DPRX, DUXA, DUXB, DYNLT2, EBLN1, EIF4E1B, ENTHD1, EPC1, ERC2, EZHIP, FAM13A, FAM151A, FAM220A, FOXR1, FUT4, GATA6, GDF9, GEMIN5,
GINS3, GIP, GLUD1P6, GOLGA8M, GTF2A1L, H1-8, H2BC8, H4C8, HAPSTR1, HHLA2, HLA-W, HNRNPA1P72, HNRNPA1P8, HNRNPCL1, HNRNPCL2, HNRNPCL4, HSBP1L1, HSF2BP, IKZF4, IL17B, IL22RA2, KHDC1L, KHDC1P1, KHDC3L, KLF17,
KPNA7, KRT18P57, KRT8P13, LDHAL6B, LEUTX, LMOD1, MAJIN, MALL, MALRD1, MBD3L2, MBD3L3, MFSD2A, MGAM2, MICAL2, MICD, MKRN4P, MKRN6P, MOS, MSRA, NAA11, NAA60, NBPF1, NBPF5P, NCAPD2P1, NLRP13,
NLRP4, NLRP9, NOC2LP2, NPM1P41, NPM2, OOEP, OOSP1, OOSP2, OR2A1, OR2B6, OR2C3, OR2W6P, OR8G5, PABPC1P7, PABPN1L, PADI6, PARGP1, PCBP2, PCBP2P1, PCDH8, PCP4L1, PDCL3, PDE8B, PDPK1, PDPK2P,
PDXDC1, PDXDC2P, PDZK1, PDZK1P1, PFN1P3, PFN1P6, POLR1HASP, POM121L1P, PPP1R2P1, PPP2R2D, PRAMEF1, PRAMEF11, PRAMEF12, PRAMEF14, PRAMEF15, PRAMEF17, PRAMEF18, PRAMEF19, PRAMEF20, PRAMEF22, PRAMEF25, PRAMEF26, PRAMEF27, PRAMEF4, PRAMEF5,
PRAMEF6, PRAMEF8, PRAMEF9, PRSS51, PRSS58, PTCHD3P1, RBMY1A1, REC114, REP15, RFPL4A, RFPL4AL1, RFPL4B, RNASE4, RNF186, RP1-253B10.1, RP1-34B20.4, RP11-1036E20.7, RP11-119J18.1, RP11-1217F2.22, RP11-1221G12.2, RP11-1223D19.1, RP11-1223D19.2, RP11-123K3.4, RP11-141C7.2, RP11-141C7.5,
RP11-20I20.1, RP11-23J9.7, RP11-257K9.8, RP11-265D19.6, RP11-303G3.6, RP11-341D18.2, RP11-343C2.7, RP11-343C2.9, RP11-361M10.3, RP11-382B18.5, RP11-402P6.15, RP11-403I13.4, RP11-403I13.9, RP11-403P17.5, RP11-432M8.17, RP11-434I12.5, RP11-482L11.1, RP11-495P10.10, RP11-505K9.4, RP11-554D14.4, RP11-561N12.2, RP11-574E24.3, RP11-64D22.5, RP11-681L4.2, RP11-77K12.5,
RP11-84A14.6, RP11-88I21.1, RP11-96C23.11, RP13-93L13.1, RP3-454G6.2, RP3-477O4.5, RP5-937E21.8, RPL22P19, RRM2P3, SEC16B, SERTAD1, SERTAD3, SERTAD4BP, SIAH1, SLC38A8, SLC6A5, SMIM2, SMIM31, SNAI1P1, SNX18P26, SOX15, SPATA2, SPDYC, SPMIP9, SULT1A3,
SULT1A4, TAFA3, TAS1R1, TCF24, TCL1A, TECTA, TEX19, TMEM92, TOPAZ1, TP53TG3, TP53TG3C, TP53TG3D, TPRX1, TPRX2, TPRXL, TRIM53AP, TRIM60, TRIM75, TRIM77, TUBB7P, TUBB8, TUBB8B, TUBB8P7, TUBB8P8, TUBBP5,
U91328.2, USP8P1, VN2R19P, WEE2, XX-FW81066F1.2, YPEL2, YRDC, YTHDF3, ZAR1, ZAR1L, ZBTB45P1, ZIM3, ZNF280A, ZNF394, ZNF597, ZNF679, ZNF705A, ZNF723, ZNF735, ZNF840P, ZP4, ZSCAN4, ZSCAN5B, ZSCAN5C
